microRNA set: KPTN
Species: Homo sapiens
Database: miEAA, miRTarBase mature

microRNAs (1):
hsa-miR-92a-3p
